Organism: Homo sapiens
Source: Harmonizome dataset Reactome Pathways 2024
Set type: pathway
Association: protein-pathway associations from curated pathways
Measurement: association by literature curation

Genes (9):
LINGO1, MAG, RTN4, RTN4R, RHOA, NGFR, ARHGDIA, OMG, MCF2

Gene list: Axonal growth inhibition (RHOA activation)
Link: https://reactome.org/PathwayBrowser/#/R-HSA-193634
